# Postsynapse

Organism: Homo sapiens
Source: Harmonizome dataset COMPARTMENTS Text-mining Protein Localization Evidence Scores 2025
Set type: cellular component
Association: protein-cellular component associations from automated text-mining of biomedical literature
Measurement: association by text-mining

Genes (1000):
LLGL1, GRIA1, GRIN2B, BDNF, GRIN2A, SYP, SHANK3, FMR1, GRIA2, SYN1, HOMER1, APP, GPHN, NTRK2, SLC17A7, SHANK2, CAMK2A, CREB1, PVALB, GRM5, NLGN1, NRXN1, SHANK1, MUSK, NLGN2,
DLG1, NLGN3, NLGN4X, DLGAP1, NRXN2, CALM3, DBN1, SYN2, MECP2, RBFOX3, CFL2, CALML4, CALML6, CALML5, CALML3, ARC, KALRN, SYN3, CDK5, AKT1, AGRN, GRM1, GAD1, MAPT, DISC1,
GRIA4, LIMK1, FOS, SLC32A1, FXR2, MTOR, RAPSN, NGF, CACNG2, SLC17A6, PICK1, GRIA3, FBF1, RELN, AIF1, DRD2, FXR1, SLC1A2, GFAP, SNAP25, FYN, METAP2, BACE1, PRKACB, PRKACG,
RHOA, GSK3B, IL1B, CALB1, GAPDH, PSEN1, TJP1, CDC42, PXDNL, SST, CAMK2B, SRC, GAD2, SLC12A5, APOE, IL6, NLGN4Y, ACHE, PPP1R1B, THY1, SYT1, TH, DLGAP3, LGALS12, TNF,
ARHGAP32, CASP3, GRIN2C, SNCA, SYNPO, DRD1, GRIN2D, GAP43, CRH, SLC6A3, SH2D3C, DCX, GRIN3A, ARHGEF9, INS, GRM2, SLC1A3, NPY, PIK3CG, CALB2, PIK3CB, IGF1, CX3CR1, PIK3CA, EPHA4,
CNTNAP2, CYFIP1, VAMP2, SV2A, ESR1, MAPK3, UBE3A, CTTN, HCLS1, OXT, SYNGAP1, CACNA1C, SLC6A4, NTRK1, HOMER3, PTPN5, CTNNB1, NRGN, GRIK1, CAMK4, TARDBP, EPHB2, BAIAP2, AKAP5, EFNB3,
LRRC7, POMC, DOK7, RIMS1, RIC8B, ESR2, DAGLA, EFNB1, TREM2, CDKL5, PRNP, GRID2, DLGAP2, HTR1A, CTBP2, MAP1B, KCND2, RABIF, HOMER2, NES, TIAM1, EARS2, WASF1, EGR1, BCHE,
TAC1, HTR2A, OPRM1, GRM3, CAMK2G, PDYN, KCNA3, CRHR1, EFNB2, ITPR1, NTF3, JUN, DPYSL2, CTNND2, LRP8, BCL2, MPP2, PTEN, TGFB1, MYO5A, NRG1, GRIK5, CACNA1D, ERBB4, EGF,
EPHA1, MMP9, CDH2, GUK1, ANK3, CACNA1A, NGFR, CX3CL1, IL10, BIN1, LGALS4, NPAS4, ADAM10, OPHN1, PLAT, MAOA, DNAH8, SLC1A1, MYH14, SEMA3A, SOD1, PRG2, LRRTM2, GRIN3B, COMT,
S100B, EFNA3, CACNA1B, CORIN, FUS, SLC6A1, NTF4, MAOB, TBR1, CBLN1, GSR, PLEK2, PLEK, PSEN2, SLC18A3, CD68, ITPR3, CASK, STX1A, MAPRE3, SLC12A2, GPER1, SRCIN1, DAG1, POU3F1,
LRRTM1, SCN2A, EMX1, PFN1, NEFL, KCNC1, PIK3C3, TP53, CADM1, HCRT, NR3C1, ADORA2A, RPS6KB1, NCAM1, NTRK3, MAGI2, NF1, ZDHHC8, TSC2, NGEF, CCL2, SPARCL1, SIRT1, EIF4E, RYR1,
SLC17A8, EPRS1, WASL, PRKCG, GRM4, IQSEC2, GRM7, UTRN, FN1, IL1RAPL1, NRCAM, CHD8, RAB11A, SCN1A, ICAM5, UNC13B, TLR4, STXBP1, IFNG, EPB41L1, LRRC4C, IDE, FOXP2, KCNA1, FOSB,
AMPH, HAVCR1, NEXN, WAS, TRPV1, GABRB3, SRGAP2, DMD, CPAMD8, RYR2, GLUL, NRXN3, SLC30A3, PTPRS, NOS1AP, GNAQ, SERPINB4, MARCKS, ERC1, VASP, KARS1, BCAN, SRGAP2C, DYRK1A, NEUROD1,
CACNG8, PRKCA, MYC, PDE4A, ADNP, PCDH11X, HDAC9, DICER1, CRIPT, SEMA3F, DNM1, SYNJ1, IL1A, LCN2, GABRA1, EGFR, SLC18A2, RAB3A, SLC1A6, NTN1, GRIK4, LEP, RAB5A, PTGS2, PFN3,
PAX6, SHH, ARHGEF15, PTK2B, PFN4, DNTT, ADAM22, SIGMAR1, P2RY12, ARRB2, SCN8A, ZNF804A, KCNQ2, ANK2, HDAC2, BMP2, RTN4R, LIN7A, NHERF1, MGLL, YWHAQ, CD4, GABRA2, EZR, GABBR2,
ADRB2, LRPAP1, GIT1, APBA1, TRIM26, HMOX1, CYCS, STAT3, CPEB1, CSF1R, NPTX2, SERPINB3, KCNB1, PRKN, COLQ, CTNNA2, RDX, CNKSR2, ASIC2, LGI1, EEF2, ITGAM, GRM8, SYT2, GRM6,
LRRTM4, RGS4, HTR2C, KCNA4, LRRC4B, LYPLA1, OLIG2, WNT7A, CD34, GABRA5, KCNJ10, MYO5B, VLDLR, NEUROG2, KCNA2, PINK1, FGF8, NFASC, INSR, EPHB1, CREBBP, NFKB1, PPARGC1A, CABP1, KCNJ6,
SORL1, ZDHHC2, MMEL1, NEFH, SOX2, CA4, BAX, OXTR, CHRM1, FOXG1, CACNA1E, FGF22, SEPTIN7, EEF2K, LRTOMT, FGF7, TRIM32, FGF17, PECAM1, CLU, H3C7, LRRK2, PPFIA3, UNC13A, RASGRF1,
IL4, H3-5, H3C13, H3-4, H3-7, DVL1, FGF13, SRR, SORT1, SLITRK3, EFNA1, ADD2, EFNA5, FGF20, ARR3, STIM1, GSK3A, HTR1B, CAV1, PTPRC, FGF18, CPEB3, KIF1A, TNIK, ADCY1,
FGF9, ENO2, ITSN1, FGF6, FGF10, PPP1R9A, DNM1L, MEGF10, ARHGEF6, FGF16, SDF4, FGF5, FGF3, CPLX1, PPFIA1, L1CAM, ARRB1, ACTN2, MSN, ARF6, PUM2, FGF4, SLCO6A1, SLITRK5, MPP3,
PPARG, STIM2, MAPK1, APLP2, SLC6A11, DTNBP1, CD44, DGCR8, ROCK2, DRD3, EPB41, SNX27, AKAP1, KIF17, HSPA4, SATB2, DRD4, LOX, RAPGEF4, GJD2, APLP1, CRMP1, RTN4, AFDN, GHRL,
NDEL1, SYT4, MCF2, CUX1, GPT, SLC6A5, RAP2A, PLK2, EFNA4, CYFIP2, EFNA2, DLGAP4, RBFOX1, GABRB2, C4A, MAG, SEPTIN5, TRPC6, OMG, LAMP1, VAMP1, C3, CYP19A1, SDCBP, CNIH2,
CAMKK2, GRIP2, HTR3A, TAMALIN, CAV2, GABRG2, KCNQ3, GPC4, CNTF, SLC6A2, TUBB3, BECN1, REST, DNM3, FKBP5, SPTBN2, HIF1A, GRIK3, NTNG2, CD8A, ABHD6, ARHGAP35, NETO2, GNB5, PLXNA4,
CACNA1G, CASP1, NBEA, EPX, CNTN2, CACNA1F, ADGRB1, ITPKA, TAOK2, NETO1, CRHR2, PCP4, NANOS3, ZDHHC5, CEACAM5, PTRH2, DNMT1, PENK, SPTAN1, ABI1, PHF1, TTF2, NPTX1, ANK1, ACAN,
ADCYAP1, TANC1, TMEM119, KCNJ2, ADD1, SHISA9, SCRIB, MAPK8, SDC2, ANKS1B, CNTN4, PARK7, CNIH4, STX1B, PDZK1, TRPC3, NRP2, MFN2, TFRC, NFE2L2, PANX1, SORCS2, SPTBN4, CLSTN3, LIN7B,
IL18, PLPPR4, VPS35, PRSS12, GSN, GPX3, RPH3A, APBB1, KCNMA1, RGS14, GABRD, SLITRK1, WNT5A, LRRC4, GLB1, ADRA2A, DTNA, ARHGEF2, ASCL1, DDN, CPNE6, GPX7, SLC6A13, GJA1, PDE10A,
GPX6, GPX8, PTPRZ1, KCNJ9, HSP90AA1, ARHGEF7, NXN, GPX2, STRN, GNAO1, GABRA4, GRB2, PRKG1, GPX5, RAPGEF3, MYO5C, GCG, AGXT, RGS7, LRFN1, DBH, NR4A2, GRN, CXCL12, LRFN4,
PACSIN1, CNTNAP1, IRS1, NPTXR, HDAC1, EPS8, LRFN2, ADD3, CAPN1, HDAC6, ATXN1, SHC1, AUTS2, C1QA, FLNA, CNTNAP4, SEMA5A, NTS, DNMT3A, PLCB1, EIF4EBP2, HSP90AB1, VGF, AGO2, CDK5R1,
RYR3, CPLX2, HSPG2, ELAVL4, CACNA1H, RAPGEF2, RHEB, SH3GL2, RAB4A, IL2, RAB8A, MDGA1, IQSEC1, VCP, MEF2A, NCSTN, TSPO, PCLO, TANC2, HDAC4, FNBP1L, SYNDIG1, CBLN2, ZDHHC3, SIPA1L1,
BSN, KCNN2, CDH9, SLC1A7, FSCN1, GABBR1, CXCR4, NEFM, CTRL, HTR7, EEA1, GDA, ACE, EIF2AK3, SYNPR, ALDH1L1, MEF2C, KIF5C, AKAP9, RPS6, RCVRN, NAPEPLD, SHARPIN, WNT3A, IGF2,
KIT, CDH8, POU3F2, P2RX2, SH3GL3, KCNJ3, STARD13, ATG7, ARHGEF28, GABRA3, GIPC1, TYROBP, SQSTM1, MERTK, OCLN, SPAST, EGR2, PTPRD, THBS1, PDE4B, NR4A1, IGF1R, GLRB, DAGLB, EPHB3,
ABCA7, GNRH1, ADORA1, ERVW-1, AGRP, DAO, SNAP91, ADAM23, ICAM1, SCIN, CHRNE, ARPC3, NEUROD2, FBXL15, LRFN5, CLDN5, HSPA5, NEDD4, NRN1, FIS1, ERBB2, TMTC1, SYNJ2, PICALM, TSC1,
KCND3, SV2B, CUX2, DROSHA, CAV3, LIMK2, NECTIN1, MAPK8IP1, SNAP23, RGS7BP, CLSTN1, TRPC1, STX4, SLC16A7, ARHGAP33, UCHL1, SPTBN1, SNAPIN, ISL1, ROCK1, PFN2, EPHA7, DNM2, POTEF, KCTD11,
NHERF2, SH3GL1, CASP9, ADGRB3, KLC1, SCN10A, SNAP47, NKX2-1, PTN, MAP2K1, RPS6KB2, ERBIN, NECTIN3, INA, ZDHHC17, CAPN2, KCTD13, GABRG3, ITIH4, PDXP, HPRT1, KLHL17, GALP, ACTN1, DAPK1,
PCDH8, PHGDH, CXCL8, WASF2, DPP6, NCDN, PCNA, CHRNA4, GABRB1, EDN1, CCL5, ALDH7A1, LHX6, GRID2IP, EGR3, OTX2, PPFIA2, CHL1, LYNX1, CTSB, STX3, CKB, CD200, SOX9, MOG,
PSENEN, PLG, RGS12, CSF1, ABL2, ADGRL1, RPLP2, HPCA, CTTNBP2, OPN4, ARHGAP39, CANX, SLITRK2, BEGAIN, PDE4D, NIPA1, ADGRL2, TENM2, YWHAZ, PRL, GOLPH3, VDAC1, SYT7, ULK1, RPS6KA1,
RGS19, APH1A, CHRNA1, BCL2L1, SLC2A3, BMAL1, CTSD, SYNE1, FOXP1, KCNG1, SLC2A4, ITSN2, GABARAP, ADGRL3, ATP4A, GOLGA2, ELFN1, FZR1, SORCS3, LRRTM3, ATG5, CKMT1B, VSNL1, WWC1, ENTHD1,
CKM, TLR2, IQSEC3, PER2, ATP12A, AGER, STMN2, MDM2, ATXN2, CNTN1, RCAN1, SOX10, C1QL3, KDR, VCL, CHRM4, PLCG1, PRKAR2B, SDC1, PTCHD1, CTNND1, AXIN1, CCR2, PGR, PALM,
DLX5, CRK, PDPN, SEPTIN6, ADAM17, NEGR1, HSPA8, STMN1, NPTN, HTR2B, LINGO1, GPM6A, EHMT2, MRC1, DLX2, PLP1, CAMK1, GRIPAP1, KCNIP3, CCL3, CXCL10, CYP46A1, ACTN4, SCN9A, TRPA1,
CKMT2, MYO7A, DKK1, FEZF2, MDGA2, RASGRF2, MAP1LC3B, EOMES, GJB6, CCND1, FGFR1, NUMBL, NEUROD6, PLXNA3, SYNGR1, JAK2, SEPTIN11, RAB39B, ROBO1, PRKCZ, RGS11, CA1, HTR5A, DDC, FNDC5

Link: http://amigo.geneontology.org/amigo/term/GO:0098794
